Organism: Rattus norvegicus
Source: Alliance of Genome Resources disease annotations
Evidence codes: IEA electronic annotation

Associated genes (1):
- Lct (lactase): implicated via orthology, IEA based on LCT (Hsa)

Disease: congenital lactase deficiency
A carbohydrate metabolic disorder characterized by watery diarrhea in infants fed with breast milk or other lactose-containing formulas that has material basis in homozygous or compound heterozygous mutation in LCT on chromosome 2q21.3.
Identifier: DOID:0111646
Synonyms: CLD; congenital alactasia; congenital alactasia syndrome; congenital lactose intolerance; congenital lactose malabsorption; disaccharide Intolerance II
Parent terms: is a autosomal recessive disease; is a physical disorder; is a carbohydrate metabolic disorder
